ABplaaap
Caenorhabditis elegans, Alliance of Genome Resources curated wild-type expression

embryonic cell

Identifier: WBbt:0006478
Parent terms: is a embryonic cell

Genes expressed here (5):
- egl-18 (Putative transcription factor egl-18): (Nematoda Life Stage, in situ reporter) PMID:11532911
- ten-1 (EGF-like domain-containing protein;Teneurin-1;Tox-GHH domain-containing protein): (Nematoda Life Stage, in situ reporter) PMID:15936327
- elt-6 (Transcription factor elt-6): (Nematoda Life Stage, in situ reporter) PMID:11532911
- pes-1 (Forkhead box protein pes-1): (Nematoda Life Stage, in situ reporter) PMID:8162851
- hlh-2 (Helix-loop-helix protein hlh-2): (Nematoda Life Stage, immunohistochemistry) PMID:9187144
